Set: PMC2724989__F1
Species: Homo sapiens
Database: Harmonizome dataset PFOCR Pathway Figure Associations 2023
Description: Macrophage activation by endogenous danger signals (Pathway Figure Optical Character Recognition, )
Study: PMC2724989
Link: https://pfocr.wikipathways.org/figures/PMC2724989__F1.html
Set type: pathway

Genes (8):
TANK, TRAF3, MAVS, FADD, TRAF6, TRAF2, TBK1, RNASEL
